GATD3B
Homo sapiens, TFLink, small-scale evidence

Targets (8):
- ASCL1 (achaete-scute family bHLH transcription factor 1): inferred by curator [TRRUST]; PMID 9144241, 29087512, 21573214, 11054669
- CD4 (CD4 molecule): inferred by curator [TRRUST]; PMID 29087512, 11287612
- DBF4 (DBF4-CDC7 kinase regulatory subunit): inferred by curator [TRRUST]; PMID 29087512, 12420215
- E2F1 (E2F transcription factor 1): inferred by curator [TRRUST]; PMID 29087512, 15467735
- HTR1A (5-hydroxytryptamine receptor 1A): inferred by curator [TRRUST]; PMID 29087512, 18499474
- MAP2 (microtubule associated protein 2): inferred by curator [TRRUST]; PMID 19880519, 29087512
- PTEN (phosphatase and tensin homolog): inferred by curator [TRRUST]; PMID 29087512, 18414037
- PTGDS (prostaglandin D2 synthase): inferred by curator [TRRUST]; PMID 29087512, 15743775
